microRNA set: cellular response to ionizing radiation
Species: Homo sapiens
Database: miEAA, miRPathDB GO Biological process mature

microRNAs (23):
- hsa-miR-100-5p
- hsa-miR-124-3p
- hsa-miR-127-3p
- hsa-miR-132-3p
- hsa-miR-138-5p
- hsa-miR-141-3p
- hsa-miR-181a-5p
- hsa-miR-182-5p
- hsa-miR-185-5p
- hsa-miR-18a-3p
- hsa-miR-200a-3p
- hsa-miR-218-5p
- hsa-miR-22-3p
- hsa-miR-223-3p
- hsa-miR-27a-3p
- hsa-miR-34a-5p
- hsa-miR-376c-3p
- hsa-miR-4467
- hsa-miR-4747-3p
- hsa-miR-5681b
- hsa-miR-572
- hsa-miR-663a
- hsa-miR-96-5p
